# Small, conical teeth

Organism: Homo sapiens
Source: Human Phenotype Ontology gene annotations

Genes with this phenotype in their diseases (3):
- ATP6V0A2 (ATPase H+ transporting V0 subunit a2): Wrinkly skin syndrome (ORPHA:2834, very frequent)
- ATP6V1B2 (ATPase H+ transporting V1 subunit B2): Autosomal dominant deafness-onychodystrophy syndrome (ORPHA:79499, occasional)
- TP63 (tumor protein p63): Rapp-Hodgkin syndrome (OMIM:129400)

Identifier: HP:0200141
Synonyms: Conical microdontia; Small, cone shaped teeth
Parent terms: is a Microdontia; is a Conical tooth
